positive regulation of secretion
Sus scrofa, Gene Ontology annotations

Any process that activates or increases the frequency, rate or extent of the controlled release of a substance from a cell or a tissue.

Identifier: GO:0051047
Synonyms: up regulation of secretion; up-regulation of secretion; upregulation of secretion
Parent terms: is a regulation of secretion; is a positive regulation of transport
Regulates: positively regulates secretion
Child terms with annotated genes: positive regulation of peptide secretion (47); positive regulation of icosanoid secretion (7); positive regulation of saliva secretion (1); positive regulation of mucus secretion (2); positive regulation of lactation (1); positive regulation of secretion by cell (140)
Aspect: biological process
Evidence codes: IEA electronic annotation

Genes annotated directly (1):
- ACSL3 (acyl-CoA synthetase long chain family member 3): involved in, IEA

Further genes annotated to more specific terms (146):
- SYTL4 (synaptotagmin like 4)
- GNAQ (G protein subunit alpha q)
- SNX4 (sorting nexin 4)
- ARRB1 (arrestin beta 1)
- HFE (homeostatic iron regulator)
- BMP2 (bone morphogenetic protein 2)
- NR1H4 (nuclear receptor subfamily 1 group H member 4)
- APBB3 (amyloid beta precursor protein binding family B member 3)
- HYAL3 (hyaluronidase 3)
- TCF7L2 (transcription factor 7 like 2)
- RFX6 (regulatory factor X6)
- EXPH5 (exophilin 5)
- TGFB1 (transforming growth factor beta 1)
- GRP (gastrin releasing peptide)
- BLK (BLK proto-oncogene, Src family tyrosine kinase)
- SPHK2 (sphingosine kinase 2)
- GCG (glucagon)
- CACNA1G (calcium voltage-gated channel subunit alpha1 G)
- STX4 (syntaxin 4)
- AQP1 (aquaporin 1)
- CRHR1 (corticotropin releasing hormone receptor 1)
- BGLAP (bone gamma-carboxyglutamate protein)
- MIF (macrophage migration inhibitory factor)
- INHBB (inhibin subunit beta B)
- NLGN1 (neuroligin 1)
- C1QTNF1 (C1q and TNF related 1)
- RAB15 (RAB15, member RAS oncogene family)
- VAMP8 (vesicle associated membrane protein 8)
- ABCG1 (ATP binding cassette subfamily G member 1)
- PPIA (peptidylprolyl isomerase A)
- SNF8 (SNF8 subunit of ESCRT-II)
- CACNA2D1 (calcium voltage-gated channel auxiliary subunit alpha2delta 1)
- ADCY8 (adenylate cyclase 8)
- IER3IP1 (immediate early response 3 interacting protein 1)
- TLR2 (toll like receptor 2)
- RAB3D (RAB3D, member RAS oncogene family)
- ISL1 (ISL LIM homeobox 1)
- VPS4B (vacuolar protein sorting 4 homolog B)
- TMEM181 (transmembrane protein 181)
- TMED10 (transmembrane p24 trafficking protein 10)
- C2CD2L (C2CD2 like)
- IL1B (interleukin 1 beta)
- AVPR1B (vasopressin receptor 1B)
- GAL (galanin and GMAP prepropeptide)
- PLA2G3 (phospholipase A2 group III)
- NMB (neuromedin B)
- RUFY4 (RUN and FYVE domain containing 4)
- P2RY2 (purinergic receptor P2Y2)
- CARTPT (CART prepropeptide)
- TNF (tumor necrosis factor)
- DOC2B (double C2 domain beta)
- PRL (prolactin)
- SDC1 (syndecan 1)
- GALR1 (galanin receptor 1)
- GOLPH3L (golgi phosphoprotein 3 like)
- CACNA1F (calcium voltage-gated channel subunit alpha1 F)
- PPP3CB (protein phosphatase 3 catalytic subunit beta)
- CD177 (CD177 molecule)
- AP1G1 (adaptor related protein complex 1 subunit gamma 1)
- TLR4 (toll like receptor 4)
- TNFRSF11A (TNF receptor superfamily member 11a)
- ALDOA (aldolase, fructose-bisphosphate A)
- NKX3-1 (NK3 homeobox 1)
- ABCC8 (ATP binding cassette subfamily C member 8)
- EFNA5 (ephrin A5)
- KCNB1 (potassium voltage-gated channel subfamily B member 1)
- ITGB2 (integrin subunit beta 2)
- CHMP2A (charged multivesicular body protein 2A)
- BAIAP3 (BAI1 associated protein 3)
- TRPM5 (transient receptor potential cation channel subfamily M member 5)
- RBP4 (retinol binding protein 4)
- FRMD4A (FERM domain containing 4A)
- RPH3A (rabphilin 3A)
- ADAM9 (ADAM metallopeptidase domain 9)
- CD2AP (CD2 associated protein)
- PPARG (peroxisome proliferator activated receptor gamma)
- UCN (urocortin)
- FGR (FGR proto-oncogene, Src family tyrosine kinase)
- SOX11 (SRY-box transcription factor 11)
- RPH3AL (rabphilin 3A like (without C2 domains))
- MLXIPL (MLX interacting protein like)
- IL6 (interleukin 6)
- IRS2 (insulin receptor substrate 2)
- VPS4A (vacuolar protein sorting 4 homolog A)
- LAMP1 (lysosomal associated membrane protein 1)
- ANG (angiogenin)
- PPID (peptidylprolyl isomerase D)
- MYO18A (myosin XVIIIA)
- DOC2G (double C2 domain gamma)
- DOC2A (double C2 domain alpha)
- SNCA (synuclein alpha)
- CACNA1I (calcium voltage-gated channel subunit alpha1 I)
- TGFB3 (transforming growth factor beta 3)
- GHRL (ghrelin and obestatin prepropeptide)
- SYT1 (synaptotagmin 1)
- ATP13A2 (ATPase cation transporting 13A2)
- POFUT4 (protein O-fucosyltransferase 4)
- VAMP7 (vesicle associated membrane protein 7)
- CRH (corticotropin releasing hormone)
- ARF6 (ADP ribosylation factor 6)
- TNFSF11 (TNF superfamily member 11)
- SPP1 (secreted phosphoprotein 1)
- GPER1 (G protein-coupled estrogen receptor 1)
- TFR2 (transferrin receptor 2)
- CACNG4 (calcium voltage-gated channel auxiliary subunit gamma 4)
- PLA2G10
- IL1A (interleukin 1 alpha)
- NPY (neuropeptide Y)
- GPR158 (G protein-coupled receptor 158)
- AACS (acetoacetyl-CoA synthetase)
- ALOX12B (arachidonate 12-lipoxygenase, 12R type)
- EDN1 (endothelin 1)
- RAB5A (RAB5A, member RAS oncogene family)
- POFUT3 (protein O-fucosyltransferase 3)
- MCU (mitochondrial calcium uniporter)
- TREM2 (triggering receptor expressed on myeloid cells 2)
- RAB3A (RAB3A, member RAS oncogene family)
- PTPN23 (protein tyrosine phosphatase non-receptor type 23)
- RAB2B (RAB2B, member RAS oncogene family)
- SOX4 (SRY-box transcription factor 4)
- F2RL1 (F2R like trypsin receptor 1)
- LRRC8A (leucine rich repeat containing 8 VRAC subunit A)
- ZP3 (zona pellucida glycoprotein 3)
- NNAT (neuronatin)
- TGFB2 (transforming growth factor beta 2)
- OR51E2
- PLA2G6 (phospholipase A2 group VI)
- TM7SF3 (transmembrane 7 superfamily member 3)
- RAB27A (RAB27A, member RAS oncogene family)
- C1QTNF3 (C1q and TNF related 3)
- FGG (fibrinogen gamma chain)
- RAB9A (RAB9A, member RAS oncogene family)
- ADCYAP1 (adenylate cyclase activating polypeptide 1)
- CACNA1C (calcium voltage-gated channel subunit alpha1 C)
- INS (insulin)
- PLA2R1 (phospholipase A2 receptor 1)
- UNC13D (unc-13 homolog D)
- SLC2A2 (solute carrier family 2 member 2)
- RAB27B (RAB27B, member RAS oncogene family)
- STAM (signal transducing adaptor molecule)
- TRPV4 (transient receptor potential cation channel subfamily V member 4)
- FGD4 (FYVE, RhoGEF and PH domain containing 4)
- MC5R (melanocortin 5 receptor)
- CAPN10 (calpain 10)
- NEUROD1 (neuronal differentiation 1)
- PDX1 (pancreatic and duodenal homeobox 1)
